# Meningitis, Bacterial

Organism: Homo sapiens
Source: Enrichr library DisGeNET
Set type: genes associated with a disease
Resource: https://www.disgenet.org

Genes (36):
IGFBP7, TLR9, IL18, NFKB1, VIM, POLA1, MMP13, BDNF, C3AR1, CAMP, MBL2, CSF2, APH1A, OGG1, NGF, IL1B, ADRB2, TNFSF10, C3, CPB2, GBP1, LTA4H, MMP3, THPO, MMP2,
TLR2, APEX1, SFPQ, CD14, TLR4, TIMP1, LAMC2, CXCL5, TIMP2, CXCL8, MMP9
